Organism: Homo sapiens
Source: DSigDB
Evidence: ChEMBL activity

Targets (1):
- EHMT2 (euchromatic histone lysine methyltransferase 2): Potency 50118.7 nM

Compound: Hemicholinium-3
